DNA replication factor A complex
Xenopus laevis, Gene Ontology annotations

A conserved heterotrimeric complex that binds nonspecifically to single-stranded DNA and is required for multiple processes in eukaryotic DNA metabolism, including DNA replication, DNA repair, and recombination. In all eukaryotic organisms examined the complex is composed of subunits of approximately 70, 30, and 14 kDa.

Identifier: GO:0005662
Synonyms: replication protein A; RPA
Parent terms: is a nuclear protein-containing complex; part of nuclear replisome
Aspect: cellular component
Evidence codes: IDA direct assay; ISS sequence or structural similarity

Genes annotated directly (4):
- rpa2.S (replication protein A2 S homeolog): part of, ISS
- rpa1.L (replication protein A1 L homeolog): part of, ISS
- xpa.L (xeroderma pigmentosum, complementation group A L homeolog): part of, IDA PMID:11772010
- rpa2.L (replication protein A2 L homeolog): part of, ISS
